Transcription factor: HIVEP1 (HIVEP zinc finger 1)
Species: Homo sapiens
Database: ChEA3 tissue library, retina
Content: genes co-expressed with the factor in samples of this tissue

Co-expressed genes (300):
CTTNBP2NL, AC092638.1, SIMC1, BMPR2, NEDD9, MBD5, C2CD3, FOXP1, USF3, USP54, TET2, ATXN7, SORCS3, TSC22D2, RGPD5, RAPGEF2, KMT2C, HOOK3, RNF169, PSG7, HRNR, UPP2, MAGI2, FER, ELK4,
DCHS2, ZBTB20, PSG3, FLG, PSG1, RAD54L2, CYSLTR2, ZNF37A, ATXN2, FRG1HP, ZNF37BP, AGO3, TMEM131L, SHPRH, NFIA, IHO1, PLEKHA3, CEACAMP10, TCP11L2, SCHIP1, SCAF11, EXOC6B, ZBTB16, C10orf67, SRGAP2C,
AJAP1, CFAP299, BMPER, DCDC1, SAMD12, KCTD8, ANKS1B, PEAK1, EVC2, PSG5, FLG2, AC002486.3, NOTCH2NLA, PREX2, FBXO25, HMBOX1, MLLT3, DNAH11, SULF2, LRRTM1, MTND5P28, HDAC4, SRGAP2B, INO80D, ASXL2,
CCDC158, CAMK2A, TMEM178B, APLF, CREB5, CNOT4, AC006355.3, KIAA1549, HECW1, PLXDC2, C4orf17, ZNF471, FGD5P1, TBCK, VGLL3, AKAP19, RP11-212D19.5, REV3L, ZNF445, KSR2, GOLGA2P5, GCC2, OR52H2P, PRDM2, GCSAML,
AP000769.1, SLC10A2, HIBCH, HECW2, PSG8, OR51K1P, ZFHX4, PRDM6, MPDZ, OR52E4, TOR1AIP2, RP4-614C10.1, RP11-395C17.1, VPS53, RP11-386B1.1, GDAP2, ELMO1, ZBTB43, RPAP2, NOPCHAP1, ZNF788P, RBMS3, BTF3L4P1, CCDC149, SLC13A5,
MTCYBP14, TIGD1, VPS13B, CFL1P1, STX17, KANSL1L, RP11-203I2.2, RP1-76C18.1, TLL2, PGM5P2, IFNW1, NUAK1, AC104389.32, TAF8, RP11-124L9.2, ITIH1, DBT, DEFB108B, AC010740.1, CX3CR1, RP11-57K17.1, PRKY, PLG, C3orf49, POU5F2,
CEACAMP8, LSM3P4, CDK6, WDFY3, EHBP1, CDH10, UEVLD, STK31, AC009237.2, SLC4A1AP, LRP1B, RP11-289A15.1, TRMT10B, RP11-338O1.3, RP11-400K9.2, SLC22A25, ADAM3A, SOD2P1, HNRNPA3P14, RSU1P2, RP11-597D13.7, RUNX1T1, ST7, ARID1B, HECTD4,
KCNC4, C12orf56, CCDC90B, DGKH, KIN, CECR7, UBXN2A, GLYATL1P1, USP6NL, ENPP7P10, RP4-744I24.4, RNFT2, PCDHGA8, KAT6B, RP11-407P18.1, SOS1, LTV1P1, PAQR8, CYP3A5, AC024560.3, BOD1L1, NBPF1, RP3-344J20.3, TJP1, SUGT1,
DNAH5, CTSLP2, ABTB3, KIAA1143, OPRPN, RP11-226E21.4, CLOCK, NDUFB11P1, IARS2P1, OR52T1P, CFTR, ZG16, ADGRD1, MED12L, ACAP1, METTL6, FSHR, KIAA1328, RSRP1, RC3H1, CCDC81, TTC34, ZNF75BP, MACF1, GABPB2,
CEP43, EPS15P1, PCBD2, SLITRK4, BMP2K, CEP162, DRC5, AGO2, APBB2, CLASP1, UNC80, LCLAT1, CSMD1, TTC39B, UBN2, SFT2D2, KCTD16, ZNF859P, FAM228B, IGFL4, ARHGEF12, RP11-508N22.9, AC005588.2, AL365202.1, PRSS37,
OR10AD1, CACNA1E, OR9A1P, RP11-680E19.1, TPTE2P2, INTU, METTL15, ZKSCAN3, CKS1BP5, EEF1DP3, SDCCAG8, ZNF717, ADAM32, RP11-113C12.4, GPR83, ODF2L, RPS20P22, SZT2, PCLO, TNIK, NABP1, TPCN2, MTND4P14, CCDC144A, KMT2A,
AC063976.7, ZNF557, ZNF623, RP11-10O17.1, RPH3A, RP11-1277A3.2, CLEC2D, FGF13, RP11-170N16.2, CACNA1D, CAPS2, WNT8B, LPAR6, SPATA6L, HLA-DQA1, AC009237.8, FAM111B, RP11-646I6.3, IRAK3, LHCGR, YPEL4, OR2A12, RP11-14I17.1, AC010980.2, CCDC83
